microRNA set: CTB-95D12.1
Species: Homo sapiens
Database: miEAA, NPInter mature

microRNAs (7):
hsa-miR-204-3p, hsa-miR-1197, hsa-miR-211-3p, hsa-miR-188-3p, hsa-miR-760, hsa-miR-6866-3p, hsa-miR-212-5p
